Organism: Mus musculus
Source: miEAA, miRPathDB GO Biological process mature

microRNAs (2):
mmu-miR-142a-5p, mmu-miR-186-5p

microRNA set: positive regulation of glucose transmembrane transport
